# Proliferative macrophage, Pancreas, Pancreatic Ductal Adenocarcinoma

Organism: Homo sapiens
Source: CellMarker 2.0
Tissue: Pancreas
Condition: Pancreatic Ductal Adenocarcinoma

Marker genes (1):
- MK167: experiment (PMID 33627655)

Papers: Sialic acids in pancreatic cancer cells drive tumour-associated macrophage differentiation via the Siglec receptors Siglec-7 and Siglec-9. Nature communications 2021 (PMID 33627655)
